Organism: Homo sapiens
Source: ChEA3, ARCHS4 co-expression library
Content: the 300 genes whose expression follows the factor's most closely across public RNA-seq samples

Co-expressed genes (300):
MTND3P19, OR52M1, MTND5P40, BSPH1, IGKV2D-10, TPM3P8, MTND2P23, SLC25A5P2, MRGPRX4, SDCBPP3, KRT18P45, MOGAT1, USP17L13, FAM27D1, USP17L16P, TAGLN2P1, KLF14, KRT8P9, SLC7A13, USP17L15, SLC38A6, GRAMD1B, USP17L17, HNRNPABP1, RPL31P63,
TRIM42, SPATA31A3, MTCO1P28, PCDHB18P, KIF2B, TXNDC2, SPATA31F1, SPATA31D1, SPATA31A1, FAM187B, SPATA31C2, PRR30, GARIN6, BORCS8, SPATA31D5P, GABRA3, AKAP4, TBC1D28, ANO7L1, SPATA31A5, CARD10, ADAM6, DYNLL1P3, REXO1L8P, DUSP21,
GARIN5B, TMCO5A, RNF151, CABS1, TPPP2, CCDC188, RNASEH1P2, SPATA31D3, SPATA31F2P, HOMER2P2, GTF2IP12, SPATA3, SLC35G3, GARIN3, ACTRT2, ACTL7B, PRM2, TBC1D3G, CDH8, UBQLNL, LRRC37A6P, SYT3, DNAJB8, SPPL2C, SRRM5,
AP2A1, ANTXRL, GARIN1B, OR9L1P, TSSK2, TBC1D3P1, CCDC185, CCDC54, OR6X1, SPATA31C1, PRSS37, TRIM17, OR2H1, TBC1D3B, NBEAP1, TBC1D3F, NUP210P1, ODF1, GTF2IP20, TCEAL6, TBC1D3P2, SMCP, SPANXN5, ACSBG2, TMCO5B,
ACTRT1, GOLGA6L7, NAV3, GOLGA6D, SUN5, H1-7, CTAGE1, GOLGA6B, GOLGA6L10, MARCHF10, ARL2BPP3, VN1R32P, UBQLN3, ZBTB47, HOXB13, DUX4L29, CST8, RTEL1, CFAP144P1, PRM3, PCSK4, OR7E104P, FSCB, CCDC63, GOLGA6L3P,
DUX4L28, TNP1, BPIFA3, SPATA31E1, MROH5, STPG3, LELP1, ZNF322P1, LMNTD2, SPATA31A6, LRRIQ4, CLK2P1, HOMER2P1, MS4A14, CALR3, OR7E156P, ACTL9, TMEM63B, CCDC196, GOLGA6L2, CIMAP1D, PDSS1P2, ELOA2, FNDC8, ZNF646,
GOLGA8F, GOLGA2P6, SPZ1, FBXO39, CCND3P2, ANGPTL4, LRRC37A12P, TBC1D26, ETNK2, TCP11, UBL4B, PPP1R2C, PRM1, GTSF1L, CAMTA2, ITPKA, ST6GALNAC2, HSFX2, OR11K1P, SYNGAP1, LMO7DN, GARIN4, EVX2, DRICH1, ARHGAP35,
PAGE3, TSNARE1, TSSK1B, GOLGA6L22, MAPK8IP3, LRTM3, SPATA32, WBP11P1, TMEM191A, SPANXN1, YWHAEP5, ATXN7L3, NSUN4, CIMAP1A, RTP5, TTLL8, TRMT5, MSLNL, HCN4, SORBS3, NPIPB6, DNAAF3, KCNA4, FUNDC2P2, DPY19L2P2,
GOLGA6C, H1-9P, DNAJC4, GOLGA6L5P, CPAP, CIMIP4, NPIPB7, FBRS, GIGYF2, TMEM191B, TPD52L3, TAOK2, SEPTIN5, HSFY1P1, IQSEC2, PFN3, XAB2, TSC2, AKAP1, TSSK6, STRN4, SLC25A1P3, GJC3, REXO1, PHF1,
TESK1, TMEM191C, GOLGA6A, TBC1D3H, GIT1, HPCA, SCAF1, RNF10P1, PGK2, CCNY, GOLGA6L6, HMGB4, OR2A1, MINK1, TBC1D3I, TMEM120B, EVI5L, RERE, PRMT5P1, TEKT5, PPP1R9B, DYRK1B, GARIN2, PRNT, TMEM31,
GOLGA8T, ZMIZ2, POU2AF1, RNF148, ZCCHC13, PIP5K1C, KLC2, RNASE11, NPIPB4, YWHAZP4, PPFIA3, MFAP3L, SBF1, LOXHD1, LST1, MTRNR2L11, CSNK1G2, FRG2JP, KRT33A, SPATA19, HDAC11, CIC, WDTC1, CALM3, GOLGA6L17P,
CAMK1G, RARA, PRSS58, CARM1, HSPA1L, PTK7, TP53TG3HP, SMKR1, STK32C, NT5DC4, ACRBP, IQCF6, DNAJB2, PHF2, UBE2DNL, AGAP13P, LRRC37A9P, TUBA8, LZTS2, SSMEM1, NEFHP1, PRRC2A, AGPAT1, RPL31P57, GPR137

Transcription factor: HSFX1 (heat shock transcription factor family, X-linked 1)
